# resistance to chemicals: absent (zaragozic acid C)

Organism: Saccharomyces cerevisiae S288C
Source: Saccharomyces Genome Database phenotype annotations

Genes whose perturbation gives this phenotype (1):
- VHR2 (Vhr2p): null, classical genetics, hypersensitivity to zargozic acid suppressed by overexpression of TAT2 PMID:31954176

Parent terms: is a resistance to chemicals: absent
